Disease: prostate adenocarcinoma
Species: Homo sapiens
Database: Alliance of Genome Resources disease annotations
Description: A prostate carcinoma that derives from epithelial cells of glandular origin.
Identifier: DOID:2526
Synonyms: adenocarcinoma of prostate; prostatic adenocarcinoma
Parent terms: is a prostate carcinoma; is a adenocarcinoma
Evidence codes: IAGP association of genotype and phenotype; IDA direct assay; IEA electronic annotation; IEP expression pattern; IMP mutant phenotype

Associated genes (34):
- STAT1 (signal transducer and activator of transcription 1): implicated, IDA PMID:9748134
- INSR (insulin receptor): implicated, IMP PMID:26452103
- RELA (RELA proto-oncogene, NF-kB subunit): marker, IEP PMID:15073126
- CCNB1 (cyclin B1): marker, IEP PMID:10193948
- MAP2K1 (mitogen-activated protein kinase kinase 1): implicated via orthology, IEA based on Map2k1 (Rno)
- BRAF (B-Raf proto-oncogene, serine/threonine kinase): implicated, IMP PMID:19079609
- GRB2 (growth factor receptor bound protein 2): implicated, IDA PMID:26103942
- AKT1 (AKT serine/threonine kinase 1): implicated, IMP PMID:20638364
- IGF1R (insulin like growth factor 1 receptor): implicated via orthology, IEA based on Igf1r (Rno) | implicated, IDA PMID:25862373; IMP PMID:26452103
- CAMK2N1 (calcium/calmodulin dependent protein kinase II inhibitor 1): implicated, IMP PMID:25003983
- ILK (integrin linked kinase): marker, IEP PMID:11448915
- NCOA2 (nuclear receptor coactivator 2): implicated, IMP PMID:25664849
- FGF2 (fibroblast growth factor 2): implicated, IAGP PMID:14522896
- AKT2 (AKT serine/threonine kinase 2): implicated, IMP PMID:20638364
- NFKBIA (NFKB inhibitor alpha): marker, IEP PMID:15073126
- MYC (MYC proto-oncogene, bHLH transcription factor): implicated, IMP PMID:14522256; IMP PMID:20195545
- BIN1 (bridging integrator 1): implicated, IDA PMID:12532338
- PAM (peptidylglycine alpha-amidating monooxygenase): marker, IEP PMID:11221851
- ADIPOR1 (adiponectin receptor 1): implicated, IAGP PMID:21397927
- PIK3CB (phosphatidylinositol-4,5-bisphosphate 3-kinase catalytic subunit beta): implicated, IMP PMID:18755892
- IKBKB (inhibitor of nuclear factor kappa B kinase subunit beta): implicated, IMP PMID:27196761
- CLU (clusterin): marker via orthology, IEA based on Clu (Rno)
- PDGFRA (platelet derived growth factor receptor alpha): marker, IEP PMID:7524068
- MAPK1 (mitogen-activated protein kinase 1): implicated, IDA PMID:28492138
- ADIPOQ (adiponectin, C1Q and collagen domain containing): implicated, IAGP PMID:21397927
- CD9 (CD9 molecule): implicated, IAGP PMID:17406028
- PRKCQ (protein kinase C theta): marker via orthology, IEA based on Prkcq (Rno)
- CREB3L4 (cAMP responsive element binding protein 3 like 4): marker, IEP PMID:11830526; IEP PMID:17270658
- AKT3 (AKT serine/threonine kinase 3): implicated, IMP PMID:20638364
- AR (androgen receptor): implicated via orthology, IEA based on Ar (Rno)
- RAF1 (Raf-1 proto-oncogene, serine/threonine kinase): implicated, IMP PMID:15754006
- PDGFA (platelet derived growth factor subunit A): marker, IEP PMID:7524068
- KDR (kinase insert domain receptor): marker via orthology, IEA based on Kdr (Rno) | marker, IEP PMID:17491265
- JUN (Jun proto-oncogene, AP-1 transcription factor subunit): marker, IEP PMID:9748134
